# BIOCARTA_PTC1_PATHWAY

Organism: Mus musculus
Source: MSigDB 2026.2.Mm, BioCarta pathways

Sonic Hedgehog (SHH) Receptor Ptc1 Regulates cell cycle. Sonic Hedgehog (Shh) is a secreted protein identified genetically as an important developmental factor. Shh provides a morphogenic signal in the developing CNS, organizing the spatial patterning of cells in the midbrain and inducing proliferation of neuronal precursor cells in the developing cerebellum, neural tube and retina. Proliferative signaling by Shh is involved in the development of cancer, including specific brain and skin cancers such as basal cell carcinomas. Sonic hedgehog signaling may proceed by more than one mechanism. One signaling pathway is activated by Shh binding to Patched (Ptc-1) which releases inhibition of the GPCR Smoothened, activating the Shh signaling pathway and allowing progression through the G1 phase of the cell cycle. Shh can also affect progression through the G2/M transition. Patched binds to phosphorylated Cyclin B1, one component of the M-phase promoting factor (MPF), along with the kinase Cdc2. The interaction of Cyclin B1 with Patched blocks MPF activity, blocking progression through the G2/M transition. Shh binding leads to degradation of Ptc-1, release of Cyclin B1, and entry of the cyclin B1 into the nucleus. Patched acts as a tumor suppressor by blocking MPF activity. Blockade of the Hedgehog pathway by cyclopamine demonstrated the therapeutic potential of Hedgehog inhibition in the treatment of some cancers.

Members (11):
Ccnb1, Ccnh, Cdc25a, Cdc25b, Cdc25c, Cdk1, Cdk7, Mnat1, Ptch1, Shh, Xpo1
